Organism: Schizosaccharomyces pombe
Source: PomBase single-locus phenotype annotations

Genes whose perturbation gives this phenotype (2):
- mei2 (RNA-binding protein Mei2): mei2-F239A (amino_acid_mutation, Not assayed or wild type, microscopy) PMID:41298081; mei2-F644A (amino_acid_mutation, Not assayed or wild type, microscopy) PMID:41298081
- mei3 (meiosis inducing protein Mei3;protein Mei3): mei3delta (deletion, microscopy) PMID:41298081

Phenotype: FYPO:0010006
Identifier: FYPO:0010006
